Organism: Homo sapiens
Source: miEAA, NPInter mature

microRNAs (23):
- hsa-miR-100-5p
- hsa-miR-10a-3p
- hsa-miR-10b-3p
- hsa-miR-127-5p
- hsa-miR-143-3p
- hsa-miR-149-3p
- hsa-miR-193b-3p
- hsa-miR-3064-3p
- hsa-miR-331-3p
- hsa-miR-338-3p
- hsa-miR-342-3p
- hsa-miR-377-3p
- hsa-miR-409-5p
- hsa-miR-4770
- hsa-miR-485-3p
- hsa-miR-486-3p
- hsa-miR-489-3p
- hsa-miR-502-5p
- hsa-miR-506-3p
- hsa-miR-542-3p
- hsa-miR-6088
- hsa-miR-6504-3p
- hsa-miR-6884-5p

microRNA set: NONHSAG000837
